Organism: Homo sapiens
Source: Enrichr library TISSUES Curated 2025 (part 1 of 2)
Set type: genes or proteins expressed in a tissue or cell type
Resource: https://tissues.jensenlab.org/Search

Genes (4838):
A1BG, A1CF, A2M, AAAS, AADAC, AADAT, AAK1, AAMP, AARS1, AARS2, AASDH, AASDHPPT, AASS, ABAT, ABCA1, ABCA10, ABCA2, ABCA6, ABCA8, ABCA9, ABCB10, ABCB11, ABCB4, ABCB6, ABCC1,
ABCC11, ABCC12, ABCC2, ABCC3, ABCC6, ABCD1, ABCD2, ABCD3, ABCF1, ABCG5, ABCG8, ABHD10, ABHD14B, ABHD16A, ABHD2, ABI1, ABI3, ABI3BP, ABL1, ABL2, ABLIM1, ABLIM2, ABLIM3, ACAA1, ACAA2,
ACACA, ACACB, ACAD10, ACAD11, ACAD9, ACADL, ACADM, ACADS, ACADSB, ACADVL, ACAP2, ACBD3, ACBD4, ACBD5, ACD, ACE, ACE2, ACIN1, ACKR2, ACLY, ACO1, ACO2, ACOD1, ACOT12, ACOT13,
ACOT4, ACOX1, ACOX2, ACOX3, ACSF2, ACSL1, ACSL5, ACSM1, ACSM2A, ACSM2B, ACSM3, ACSM5, ACSS2, ACSS3, ACTN1, ACTN4, ACTR1A, ACTR1B, ACTR2, ACTR3, ACVR1B, ACY1, ACY3, ACYP2, ADA2,
ADAM10, ADAM17, ADAMTS13, ADAMTS20, ADAMTS5, ADAMTSL4, ADAR, ADCY6, ADCY9, ADD1, ADD2, ADD3, ADGRA2, ADGRA3, ADGRE5, ADGRL2, ADH1A, ADH1B, ADH1C, ADH5, ADH6, ADH7, ADHFE1, ADI1, ADIPOR2,
ADIRF, ADM, ADNP, ADRA1A, ADRM1, ADSL, ADSS1, ADSS2, AEBP1, AFAP1, AFAP1L2, AFDN, AFF4, AFG2A, AFG3L2, AFM, AFTPH, AGA, AGAP1, AGAP3, AGFG1, AGK, AGL, AGMAT, AGMO,
AGPS, AGRN, AGTR1, AGTR2, AGXT, AGXT2, AHCTF1, AHCY, AHDC1, AHNAK, AHR, AHSA1, AHSG, AIF1, AIFM1, AIMP1, AIMP2, AJUBA, AK1, AK2, AK3, AK4, AK5, AKAP1, AKAP11,
AKAP12, AKAP13, AKAP17A, AKAP7, AKAP8, AKAP9, AKR1A1, AKR1C1, AKR1C2, AKR1C3, AKR1C4, AKR1D1, AKR7A2, AKR7A3, AKT1, AKT1S1, AKT2, AKT3, ALAD, ALAS1, ALAS2, ALCAM, ALDH16A1, ALDH18A1, ALDH1A1,
ALDH1B1, ALDH1L1, ALDH2, ALDH3A2, ALDH4A1, ALDH5A1, ALDH6A1, ALDH7A1, ALDH8A1, ALDH9A1, ALDOB, ALDOC, ALG5, ALKBH5, ALKBH7, ALMS1, ALPL, ALS2, ALS2CL, ALYREF, AMACR, AMBP, AMBRA1, AMDHD1, AMER1,
AMFR, AMOTL1, AMOTL2, AMPD2, ANAPC1, ANAPC2, ANG, ANGPT1, ANGPTL3, ANGPTL6, ANK1, ANK2, ANK3, ANKFY1, ANKHD1, ANKIB1, ANKLE2, ANKRD13A, ANKRD17, ANKRD44, ANKRD49, ANKRD54, ANKS1A, ANKS4B, ANLN,
ANO1, ANO6, ANP32A, ANP32B, ANP32E, ANPEP, ANXA1, ANXA11, ANXA13, ANXA2, ANXA4, ANXA5, ANXA6, ANXA7, ANXA9, AOC3, AOX1, AP1B1, AP1G1, AP1G2, AP1M1, AP1S1, AP2A1, AP2A2, AP2B1,
AP2M1, AP2S1, AP3D1, AP4E1, APBA1, APBA3, APBB1IP, APBB2, APCS, APEH, APEX1, API5, APLF, APMAP, APOA1, APOA2, APOA5, APOB, APOBR, APOC1, APOC2, APOC3, APOC4, APOD, APOE,
APOF, APOH, APOL1, APOL2, APOL3, APOM, APOOL, APP, APPL1, APRT, APTX, AQP9, AQR, ARAF, ARCN1, AREG, ARF1, ARF4, ARF6, ARFGAP1, ARFGAP2, ARFGAP3, ARFGEF1, ARFGEF2, ARFIP1,
ARFIP2, ARGLU1, ARHGAP1, ARHGAP12, ARHGAP15, ARHGAP17, ARHGAP18, ARHGAP21, ARHGAP23, ARHGAP26, ARHGAP27, ARHGAP29, ARHGAP30, ARHGAP31, ARHGAP32, ARHGAP35, ARHGAP4, ARHGAP45, ARHGAP5, ARHGAP9, ARHGDIA, ARHGDIB, ARHGEF1, ARHGEF10L, ARHGEF11,
ARHGEF12, ARHGEF17, ARHGEF2, ARHGEF26, ARHGEF28, ARHGEF40, ARHGEF5, ARHGEF6, ARHGEF7, ARID1A, ARID1B, ARID2, ARID4A, ARID5B, ARL3, ARL4A, ARL6IP4, ARL6IP5, ARL8A, ARL8B, ARMC10, ARMC6, ARMCX3, ARPC2, ARPC3,
ARPC5, ARPC5L, ARRB1, ARRDC1, ARSA, ARSD, ARSL, ART5, ARTN, ARVCF, AS3MT, ASAH1, ASAP1, ASAP3, ASB11, ASB15, ASB9, ASCC2, ASCC3, ASF1A, ASGR1, ASGR2, ASL, ASMTL, ASPDH,
ASPH, ASPN, ASPSCR1, ASS1, ASXL2, ATAD1, ATAD2, ATAD2B, ATAT1, ATF7, ATF7IP, ATG13, ATG16L2, ATG2A, ATG2B, ATG4B, ATG7, ATG9A, ATIC, ATL2, ATL3, ATM, ATMIN, ATN1, ATOX1,
ATP11B, ATP11C, ATP12A, ATP13A1, ATP13A3, ATP1A4, ATP1B1, ATP1B2, ATP23, ATP2A2, ATP2B1, ATP2B4, ATP4B, ATP5F1A, ATP5F1B, ATP5F1C, ATP5F1D, ATP5MC1, ATP5MC2, ATP5MC3, ATP5ME, ATP5MG, ATP5MGL, ATP5PB, ATP5PD,
ATP5PF, ATP5PO, ATP6AP1, ATP6AP2, ATP6V0A1, ATP6V1A, ATP6V1C1, ATP6V1E1, ATP6V1H, ATP7A, ATP7B, ATP8B1, ATP8B2, ATPAF2, ATRN, ATRX, ATXN10, ATXN1L, ATXN2, ATXN2L, ATXN7L3, AUH, AURKB, AUTS2, AVEN,
AVPR1A, AXIN1, AZGP1, AZIN2, AZU1, B2M, B3GAT3, B4GALT1, BAAT, BABAM1, BAD, BAG1, BAG2, BAG3, BAG4, BAG6, BAIAP2, BAIAP2L1, BAIAP3, BANP, BASP1, BAZ1B, BAZ2A, BBOX1, BBX,
BCAM, BCAP31, BCAR3, BCAS3, BCAS4, BCCIP, BCHE, BCKDHA, BCKDHB, BCKDK, BCL11B, BCL2A1, BCL2L10, BCL2L12, BCL2L13, BCL2L2, BCL2L2-PABPN1, BCL6, BCL7A, BCL7B, BCL7C, BCL9, BCL9L, BCLAF1, BCO2,
BCOR, BCORL1, BCR, BDH1, BECN1, BET1, BGN, BHMT, BHMT2, BICD2, BICRA, BID, BIN1, BIN2, BIRC2, BIRC3, BIRC6, BLOC1S3, BLOC1S6, BLTP1, BLTP3A, BLTP3B, BLVRA, BLVRB, BLZF1,
BMP2K, BMP3, BMPR2, BMS1, BNIP1, BNIP2, BNIP3, BNIP3L, BOD1L1, BOLA3, BOP1, BORCS5, BORCS6, BPGM, BPNT1, BRAF, BRD1, BRD2, BRD3, BRD4, BRD7, BRD8, BRD9, BRF1, BSCL2,
BSDC1, BSG, BST2, BTN3A3, BUD13, BYSL, BZW1, C1D, C1QA, C1QB, C1QBP, C1R, C1RL, C1S, C2CD2, C2CD5, C3, C4A, C4B, C4BPA, C4BPB, C8A, C8B, C8G, CA1,
CA14, CA2, CA3, CA5A, CAAP1, CAB39, CABIN1, CACNA2D1, CACTIN, CACYBP, CADM1, CALCOCO2, CALD1, CALM1, CALM2, CALM3, CALML5, CALR, CALR3, CALU, CAMK1, CAMK1D, CAMK2B, CAMK2D, CAMK2G,
CAMK4, CAMKK1, CAMKK2, CAMLG, CAMSAP1, CAMSAP3, CAND1, CANX, CAP1, CAPN1, CAPN2, CAPNS1, CAPRIN1, CAPZA1, CAPZA2, CAPZB, CARD10, CARD19, CARHSP1, CARMIL1, CARMIL2, CARS1, CASC3, CASK, CASKIN2,
CAV1, CAV2, CAVIN1, CAVIN2, CAVIN3, CBFA2T2, CBFA2T3, CBR4, CBX1, CBX3, CBX4, CBX5, CBX8, CC2D1A, CC2D1B, CCAR1, CCAR2, CCBE1, CCDC102A, CCDC12, CCDC186, CCDC198, CCDC22, CCDC25, CCDC47,
CCDC51, CCDC6, CCDC61, CCDC69, CCDC8, CCDC85C, CCDC86, CCDC88A, CCDC88B, CCDC9, CCDC90B, CCDC91, CCDC92, CCDC9B, CCL14, CCL15, CCL16, CCL20, CCL23, CCM2, CCN2, CCND1, CCNDBP1, CCNH, CCNI,
CCNK, CCNL1, CCNL2, CCNT2, CCNY, CCNYL1, CCPG1, CCS, CCT2, CCT3, CCT4, CCT5, CCT6A, CCT7, CCT8, CD109, CD151, CD163, CD163L1, CD180, CD200R1, CD247, CD248, CD274, CD276,
CD2AP, CD2BP2, CD302, CD36, CD38, CD4, CD44, CD46, CD47, CD55, CD59, CD5L, CD63, CD68, CD7, CD74, CD82, CD99, CDA, CDC20, CDC23, CDC37, CDC37L1, CDC40, CDC42BPA,
CDC42BPB, CDC42EP1, CDC42EP3, CDC42EP4, CDC50A, CDC5L, CDC7, CDH13, CDH2, CDH6, CDHR2, CDHR5, CDK11B, CDK12, CDK13, CDK14, CDK18, CDK5RAP3, CDK7, CDK9, CDKN2AIP, CDO1, CDR2, CDS2, CDV3,
CDYL, CEACAM1, CEACAM5, CEACAM6, CEACAM7, CEBPA, CEBPZ, CECR2, CELF1, CENPA, CENPB, CENPV, CEP120, CEP128, CEP131, CEP170B, CEP192, CEP350, CEP43, CEP44, CERS2, CERS4, CERS6, CERT1, CES1,
CES2, CES3, CETN2, CETP, CFAP73, CFAP97, CFB, CFH, CFHR1, CFHR2, CFHR3, CFHR4, CFHR5, CFI, CFL2, CGN, CGNL1, CHAC1, CHAMP1, CHCHD3, CHCHD4, CHCHD6, CHD1, CHD1L, CHD3,
CHD4, CHD8, CHDH, CHGA, CHGB, CHID1, CHMP1A, CHMP1B, CHMP2A, CHMP2B, CHMP4B, CHMP5, CHMP6, CHORDC1, CHST13, CHST3, CHST7, CHTOP, CIAO1, CIAO2B, CIAPIN1, CIC, CIDEB, CIRBP, CIRSR,
CISD1, CKAP4, CKAP5, CKM, CLASP1, CLASP2, CLASRP, CLCC1, CLCF1, CLCN7, CLDN10, CLDN14, CLDN3, CLDND1, CLEC14A, CLEC1B, CLEC3B, CLEC4G, CLEC4M, CLIC1, CLIC2, CLIC4, CLINT1, CLIP1, CLIP2,
CLK3, CLMN, CLNS1A, CLOCK, CLPB, CLPP, CLPTM1, CLPTM1L, CLPX, CLRN3, CLTA, CLTB, CLTC, CLU, CLUH, CLYBL, CMA1, CMAS, CMBL, CMC1, CMC4, CMIP, CMPK1, CMTM3, CMTM4,
CMTM8, CMTR1, CMYA5, CNBP, CNDP2, CNKSR2, CNKSR3, CNN3, CNOT10, CNOT12, CNOT2, CNOT3, CNOT8, CNPY3, CNST, CNTRL, COA4, COASY, COBL, COBLL1, COIL, COL12A1, COL14A1, COL18A1, COL1A1,
COL1A2, COL3A1, COL4A2, COL5A3, COL6A1, COL6A2, COL6A3, COL6A6, COLEC11, COLGALT1, COMMD2, COMMD7, COMP, COMT, COMTD1, COPA, COPB1, COPB2, COPE, COPG1, COPS2, COPS3, COPS4, COPS5, COPS6,
COPS7A, COPS8, COPS9, COPZ1, COQ2, COQ3, COQ5, COQ7, COQ9, CORO1A, CORO1B, CORO1C, COX17, COX4I1, COX5A, COX5B, COX6A1, COX6B1, COX7A2, COX8A, COXFA4, CP, CPB2, CPEB3, CPEB4,
CPM, CPNE1, CPNE3, CPOX, CPPED1, CPQ, CPSF2, CPSF3, CPSF6, CPSF7, CPT1A, CPT2, CPTP, CPVL, CRACD, CRAT, CREB1, CREB3L3, CREBBP, CREBZF, CREG1, CRHBP, CRIP2, CRK, CRKL,
CRLF3, CROCC, CRTC1, CRTC2, CRYAB, CRYBG1, CRYBG3, CRYL1, CRYM, CRYZ, CS, CSDE1, CSE1L, CSF1R, CSMD3, CSNK1D, CSNK1E, CSNK2B, CSRP1, CSTA, CSTB, CSTF3, CTAGE1, CTBP1, CTBP2,
CTBS, CTDP1, CTDSPL2, CTIF, CTNNA1, CTNNA3, CTNNB1, CTNNBL1, CTNND1, CTPS2, CTR9, CTSA, CTSB, CTSC, CTSD, CTSF, CTSH, CTSL, CTSS, CTSZ, CTTN, CUL1, CUL4A, CUL4B, CUTA,
CUX1, CWC15, CWC25, CXADR, CXCL11, CXCL12, CXCL6, CXXC1, CYB561D1, CYB5A, CYB5B, CYB5R3, CYBB, CYBC1, CYCS, CYFIP1, CYLD, CYP1A1, CYP1A2, CYP20A1, CYP27A1, CYP2A6, CYP2A7, CYP2B6, CYP2C18,
CYP2C19, CYP2C8, CYP2C9, CYP2E1, CYP2J2, CYP2R1, CYP39A1, CYP3A4, CYP3A43, CYP3A5, CYP4A11, CYP4A22, CYP4F11, CYP4F12, CYP4F2, CYP4V2, CYP4X1, CYP51A1, CYP7A1, CYP7B1, CYP8B1, CYSRT1, CYTH4, CZIB, DAAM1,
DAAM2, DAB2, DAG1, DAGLB, DAO, DAPK1, DARS1, DARS2, DAXX, DAZAP1, DBI, DBN1, DBNDD1, DBNL, DBR1, DBT, DCAF1, DCAF10, DCAF11, DCAF5, DCAF6, DCAF7, DCD, DCN, DCP1A,
DCP1B, DCP2, DCPH1, DCPS, DCT, DCTD, DCTN1, DCTN2, DCXR, DDA1, DDAH1, DDAH2, DDB1, DDC, DDI2, DDOST, DDRGK1, DDTL, DDX1, DDX17, DDX18, DDX24, DDX27, DDX39B, DDX3X,
DDX41, DDX42, DDX46, DDX47, DDX51, DDX52, DDX54, DDX56, DECR1, DEFA1, DEFA1B, DEK, DENND1A, DENND1C, DENND2A, DENND2B, DENND2C, DENND2D, DENND4A, DENND4B, DENND4C, DENND5B, DENR, DEPDC5, DEPTOR,
DERA, DERL2, DES, DFFA, DGAT1, DGCR8, DGKG, DGKZ, DGLUCY, DHCR24, DHCR7, DHODH, DHRS1, DHRS2, DHRS3, DHRS4, DHRS7, DHRS9, DHTKD1, DHX15, DHX16, DHX29, DHX30, DHX34, DHX8,
DHX9, DIABLO, DIAPH1, DICER1, DIDO1, DIP2B, DIS3L2, DIXDC1, DKC1, DLAT, DLC1, DLG1, DLGAP4, DLST, DMAP1, DMD, DMGDH, DMTN, DMWD, DMXL1, DNAH10, DNAJA2, DNAJB1, DNAJB11, DNAJB4,
DNAJB9, DNAJC1, DNAJC21, DNAJC25, DNAJC3, DNAJC5, DNAJC6, DNAJC8, DNAJC9, DNASE1L3, DNASE2, DNLZ, DNM1L, DNM2, DNMBP, DNMT1, DNPEP, DNPH1, DNTTIP1, DNTTIP2, DOCK1, DOCK11, DOCK2, DOCK4, DOCK5,
DOCK6, DOCK7, DOCK9, DOK3, DPEP1, DPEP2, DPF2, DPM1, DPP3, DPP4, DPP7, DPT, DPY30, DPYD, DPYS, DPYSL2, DPYSL3, DRAM1, DSC3, DSCAM, DSG2, DSPP, DST, DTD1, DTNBP1,
DTX3L, DTYMK, DUS3L, DUSP19, DUSP21, DUSP6, DUT, DVL2, DVL3, DYNC1H1, DYNC1I2, DYNC1LI1, DYNC1LI2, DYNC2H1, DYNLL1, DYNLL2, DYNLRB1, DYNLRB2, DYRK1A, DYSF, DZIP3, E2F4, EAF1, EAPP, EARS2,
EBAG9, EBNA1BP2, EBPL, ECD, ECE1, ECH1, ECHDC1, ECHDC2, ECHDC3, ECHS1, ECI1, ECI2, ECM1, EDAR, EDC3, EDC4, EDEM3, EDF1, EEA1, EED, EEF1A1, EEF1B2, EEF1D, EEF1G, EEF2,
EEF2K, EEFSEC, EEPD1, EFEMP1, EFEMP2, EFHD1, EFHD2, EFNA1, EFNB1, EFNB3, EFTUD2, EGFL7, EGFR, EGLN2, EHBP1, EHBP1L1, EHD1, EHD2, EHD3, EHD4, EHHADH, EHMT1, EHMT2, EI24, EIF1B,
EIF2A, EIF2AK2, EIF2AK3, EIF2B1, EIF2B3, EIF2B4, EIF2B5, EIF2S1, EIF2S2, EIF3A, EIF3B, EIF3C, EIF3D, EIF3E, EIF3F, EIF3G, EIF3H, EIF3J, EIF3L, EIF3M, EIF4A1, EIF4A2, EIF4B, EIF4EBP1, EIF4ENIF1,
EIF4G1, EIF4G2, EIF4G3, EIF4H, EIF5, EIF5AL1, EIF5B, EIF6, ELAC2, ELANE, ELF2, ELFN1, ELMO1, ELOB, ELOC, ELOF1, ELOVL5, ELP2, ELP6, EMC1, EMC10, EMC3, EMC4, EMD, EMILIN1,
EMILIN2, EML1, EML2, EML3, EML4, EMP1, EMSY, ENAH, ENG, ENGASE, ENO1, ENO2, ENO3, ENOSF1, ENPEP, ENPP1, ENPP7, ENSA, ENTPD1, ENTPD5, ENTPD8, ENTR1, ENTREP3, EP300, EP400,
EPB41, EPB41L1, EPB41L2, EPB41L3, EPB41L5, EPC2, EPCAM, EPDR1, EPHA2, EPHB4, EPHX1, EPHX2, EPN1, EPN2, EPPK1, EPRS1, EPS15, EPS15L1, EPS8, EPS8L2, ERAP1, ERBB2, ERBB3, ERBIN, ERC1,
ERC2, ERCC3, ERCC6, ERCC6L2, ERFE, ERGIC1, ERGIC2, ERGIC3, ERLIN1, ERLIN2, ERMAP, ERMP1, ERO1A, ERP29, ERP44, ERRFI1, ESAM, ESD, ESF1, ESRP1, ESRP2, ESYT1, ESYT2, ETF1, ETFA,
ETFB, ETFDH, ETHE1, EVA1B, EVI5, EVI5L, EVL, EWSR1, EXOC1, EXOC3L4, EXOC4, EXOSC9, EXPH5, EZH1, F11R, F12, F13B, F7, F8A1, F8A2, F8A3, F9, FA2H, FAAP100, FABP1,
FABP3, FABP4, FAF1, FAF2, FAH, FAHD1, FAM110A, FAM110B, FAM114A1, FAM114A2, FAM120A, FAM162A, FAM169A, FAM171A1, FAM20A, FAM20C, FAM234A, FAM234B, FAM3C, FAM53C, FAM89B, FAM8A1, FAM91A1, FARP1, FASN,
FASTKD2, FAT1, FBF1, FBL, FBLN1, FBLN2, FBLN5, FBN1, FBN2, FBP1, FBXL13, FBXL20, FBXO38, FBXO4, FBXO9, FBXW9, FCER1G, FCGR1A, FCGRT, FCHO2, FCHSD1, FCN2, FCN3, FDFT1, FDPS,
FDX1, FDX2, FDXR, FECH, FEN1, FERMT2, FES, FETUB, FEZ2, FGA, FGB, FGD2, FGD4, FGF1, FGFR1, FGFR1OP2, FGFR2, FGFR4, FGG, FGL1, FGL2, FHIP1B, FHOD1, FILIP1L, FIP1L1,
FIS1, FKBP10, FKBP15, FKBP2, FKBP3, FKBP4, FKBP5, FKBP8, FKBP9, FLAD1, FLG, FLG2, FLII, FLNA, FLNB, FLNC, FLOT1, FLOT2, FLRT2, FLRT3, FMN1, FMNL1, FMO1, FMO3, FMO4,
FMO5, FMOD, FMR1, FN1, FNBP1, FNBP1L, FNDC3A, FNIP1, FOLH1, FOXA1, FOXA2, FOXA3, FOXJ2, FOXJ3, FOXK1, FOXK2, FOXP1, FOXP4, FOXRED1, FOXRED2, FRK, FRMD4A, FRMD6, FRMD8, FRS2,
FRY, FRYL, FSCN1, FTCD, FTH1, FTL, FTSJ3, FUBP3, FUCA1, FUCA2, FUNDC2, FUOM, FURIN, FUS, FUT3, FUT5, FXR1, FXR2, FXYD2, FYB1, FYCO1, FYTTD1, FZR1, G3BP1, G3BP2,
G6PC1, GAA, GAK, GALE, GALK1, GALM, GALNS, GALNT2, GALP, GAMT, GANAB, GAPDH, GAPVD1, GARS1, GART, GAS1, GAS2, GATAD2A, GATAD2B, GATD3, GATM, GBA1, GBA2, GBE1, GBP7,
GC, GCAT, GCDH, GCFC2, GCG, GCGR, GCH1, GCHFR, GCLC, GCLM, GCM1, GCN1, GCSH, GDA, GDAP2, GDF2, GDI1, GDI2, GDNF, GEMIN2, GET3, GFER, GFM1, GFM2, GFPT1,
GFRA2, GFUS, GGA1, GGA3, GGCX, GGH, GGPS1, GGT1, GGT5, GHDC, GHR, GIGYF1, GIGYF2, GIMAP4, GIPC1, GIPC2, GIT1, GIT2, GJB1, GK, GLB1, GLCCI1, GLCE, GLDC, GLE1,
GLG1, GLO1, GLOD4, GLRX, GLRX3, GLS2, GLT8D1, GLTPD2, GLUL, GLYAT, GLYATL1, GLYCTK, GMEB2, GMFB, GMIP, GMPPB, GMPR2, GNA15, GNAI2, GNAI3, GNAQ, GNAS, GNB1, GNE, GNG12,
GNL1, GNL3, GNMT, GNPDA1, GNPNAT1, GNPTAB, GNS, GOLGA1, GOLGA2, GOLGA3, GOLGA4, GOLGA8A, GOLGA8B, GOLGB1, GOLIM4, GOLM1, GOLM2, GOLPH3, GOLT1A, GON7, GORASP1, GORASP2, GOT2, GP1BB, GP9,
GPAM, GPAT3, GPATCH8, GPBP1L1, GPD1, GPER1, GPHN, GPKOW, GPLD1, GPN1, GPN3, GPNMB, GPR15, GPR158, GPR39, GPRC5C, GPSM3, GPT, GPX2, GPX4, GRAMD1C, GRAP2, GRB14, GREM1, GRHPR,
GRID1, GRINA, GRIPAP1, GRN, GRPEL1, GRPEL2, GSDMD, GSK3A, GSK3B, GSN, GSR, GSTA1, GSTA2, GSTK1, GSTM1, GSTO1, GSTP1, GSTT2B, GTF2A1, GTF2F1, GTF2H1, GTF2H2C, GTF2H5, GTF2I, GTF3C1,
GTF3C2, GTPBP1, GTSE1, GUK1, GUSB, GXYLT1, GYG2, GYPC, GYPE, GYS1, GYS2, GZMA, H1-10, H1-4, H1-5, H2AC4, H2BC21, H3-3B, H4C15, H6PD, HAAO, HABP2, HABP4, HACD2, HACD3,
HADH, HADHA, HADHB, HAGH, HAL, HAMP, HAO1, HAO2, HARS1, HAVCR1, HAX1, HBA1, HBA2, HBB, HBD, HBP1, HBQ1, HCFC1, HCK, HCLS1, HDAC1, HDAC10, HDAC2, HDAC4, HDAC5,
HDAC6, HDAC7, HDGF, HDGFL2, HDHD3, HDLBP, HEATR3, HEBP1, HEBP2, HECTD1, HECTD4, HECW2, HELQ, HELZ, HELZ2, HEPACAM, HERC1, HERPUD1, HEXA, HEXB, HEXIM2, HGD, HGFAC, HGS, HGSNAT,
HIBADH, HIBCH, HIC1, HIF1A, HINT1, HINT2, HIP1, HIP1R, HIPK2, HIRIP3, HIVEP1, HJV, HKDC1, HLA-A, HLA-B, HLA-C, HLA-DPA1, HLA-DRA, HLA-DRB5, HLCS, HM13, HMBS, HMG20A, HMGA1, HMGB1,
HMGB2, HMGCL, HMGCR, HMGCS1, HMGCS2, HMGN1, HMGXB4, HMOX2, HNF1A, HNF1B, HNF4G, HNMT, HNRNPA0, HNRNPA1, HNRNPA2B1, HNRNPA3, HNRNPAB, HNRNPC, HNRNPD, HNRNPDL, HNRNPF, HNRNPH1, HNRNPH3, HNRNPK, HNRNPL,
HNRNPM, HNRNPR, HNRNPU, HNRNPUL1, HOGA1, HOMER2, HOOK1, HOOK2, HOOK3, HOXB7, HP1BP3, HPCAL1, HPD, HPN, HPRT1, HPS4, HPS5, HPSE, HPX, HRC, HRH2, HRNR, HS1BP3, HS3ST3A1, HS3ST3B1,
HSD11B1, HSD17B10, HSD17B11, HSD17B12, HSD17B13, HSD17B2, HSD17B4, HSD17B6, HSD17B7, HSD17B8, HSDL2, HSF1, HSP90AA1, HSP90AB1, HSP90B1, HSPA12B, HSPA14, HSPA1A, HSPA1B, HSPA4, HSPA5, HSPA8, HSPA9, HSPB1, HSPB6,
HSPD1, HSPE1, HSPG2, HSPH1, HTATSF1, HTRA2, HUS1B, HUWE1, HYCC2, HYI, HYOU1, HYPK, IAH1, IARS1, IARS2, IBA57, IBTK, ICAM1, ICAM3, ICE1, ICE2, ID2, IDH1, IDH2, IDH3G,
IDI1, IDNK, IDS, IDUA, IFI16, IFI30, IFIH1, IFIT3, IFNAR1, IFNW1, IFT88, IGF1, IGF2, IGF2R, IGFALS, IGFBP1, IGFBP2, IGFBP3, IGFBP4, IGSF1, IGSF8, IGSF9, IKBIP, IKBKB, IKBKG,
IKZF1, IKZF3, IL16, IL18, IL1R1, IL1RAP, IL1RAPL2, IL22RA1, IL2RG, IL4I1, IL6ST, ILF2, ILF3, IMMT, IMPACT, IMPDH2, INF2, ING3, ING5, INHBC, INHBE, INPP1, INPP5D, INPP5F, INSR,
INTS1, INTS12, INTS13, INTS3, IPCEF1, IPO7, IQGAP1, IQGAP2, IQSEC1, IQSEC2, IRAG1, IRAG2, IRAK2, IRF2, IRF2BP1, IRF2BP2, IRF2BPL, IRF3, IRGQ, IRS1, IRS2, ISCA2, ISCU, ISG15, ISOC1,
ISOC2, IST1, ITFG1, ITGA1, ITGA11, ITGA2, ITGA4, ITGA5, ITGA6, ITGA7, ITGA9, ITGAM, ITGAV, ITGAX, ITGB1, ITGB2, ITGB3, ITGB5, ITIH1, ITIH2, ITIH3, ITIH4, ITPKB, ITPKC, ITPR1,
ITPR2, ITPR3, ITPRID2, ITPRIPL2, ITSN1, ITSN2, IVD, IWS1, IYD, JADE2, JAK1, JCAD, JCHAIN, JMJD1C, JOSD1, JPH2, JPT1, JPT2, JUP, KANK1, KANK2, KANK3, KANSL1, KANSL2, KAT2A,
KAT2B, KAT5, KAT6A, KAT7, KCMF1, KCNH5, KCNN4, KCTD12, KCTD18, KCTD20, KCTD21, KCTD3, KDELR2, KDM1A, KDM1B, KDM2A, KDM2B, KDM4B, KDM4C, KDM5A, KGD4, KHDC4, KHDRBS1, KHK, KHNYN,
KHSRP, KIAA0232, KIAA0319L, KIAA1191, KIAA1217, KIDINS220, KIF12, KIF13A, KIF13B, KIF16B, KIF19, KIF1B, KIF1C, KIF21A, KIF4A, KIF5B, KIFAP3, KIRREL1, KLB, KLC1, KLC3, KLC4, KLF3, KLF4, KLF6,
KLF9, KLHDC7A, KLHL22, KLKB1, KLRC2, KMT2A, KMT2B, KMT2C, KMT2D, KMT2E, KNG1, KNOP1, KPNA1, KPNA3, KPNA4, KPNA6, KPNB1, KRI1, KRT1, KRT10, KRT13, KRT14, KRT16, KRT18, KRT2,
KRT5, KRT6A, KRT7, KRT76, KRT8, KRT9, KRTAP11-1, KTN1, KYNU, L1CAM, L2HGDH, L3MBTL3, LACTB, LACTB2, LAD1, LAGE3, LAMA1, LAMA2, LAMA4, LAMA5, LAMB1, LAMC1, LAMP1, LAMP2, LAMTOR1,
LAMTOR2, LAMTOR5, LANCL2, LAP3, LARP1, LARP1B, LARP4, LARP4B, LARP7, LARS1, LAS1L, LASP1, LATS1, LATS2, LBP, LBR, LCN2, LCP2, LDHA, LDHD, LDLR, LEAP2, LECT2, LEMD2, LEMD3,
LEO1, LEPROT, LETM1, LGALS1, LGALS3BP, LGMN, LGR4, LHPP, LILRB4, LILRB5, LIMA1, LIMCH1, LIMD1, LIME1, LIMS2, LIN52, LIN9, LIPC, LIPT1, LLGL2, LMAN1, LMAN2, LMAN2L, LMBR1, LMCD1,
LMNA, LMNB1, LMNB2, LMO7, LMTK2, LNPEP, LNPK, LNX1, LOC102724023, LOC102724197, LOC102724560, LOC107987479, LOC112694756, LONP1, LPA, LPAR1, LPGAT1, LPIN2, LPP, LPXN, LRAT, LRBA, LRCH1, LRCH3, LRCH4,
LRG1, LRIF1, LRPAP1, LRPPRC, LRRC32, LRRC37B, LRRC41, LRRC47, LRRC59, LRRFIP1, LRRFIP2, LRRK2, LRSAM1, LRWD1, LSM12, LSM14A, LSM4, LSM8, LSP1, LSR, LTA4H, LTBP1, LTBP3, LTBP4, LTBR,
LTF, LUC7L2, LUC7L3, LUM, LUZP1, LY96, LYN, LYPLAL1, LYST, LYVE1, LZIC, M6PR, MACF1, MACO1, MACROD2, MACROH2A1, MAF1, MAGEA9, MAGEA9B, MAGEC3, MAGI1, MAL2, MAN1B1, MAN1C1, MAN2A1,
MAN2B1, MAN2B2, MANEA, MANF, MAOA, MAOB, MAP1B, MAP1S, MAP2K1, MAP2K2, MAP2K4, MAP3K11, MAP3K2, MAP3K20, MAP3K5, MAP3K7, MAP3K8, MAP4, MAP4K2, MAP4K4, MAP4K5, MAP7, MAP7D1, MAP7D2, MAPK1,
MAPK13, MAPK14, MAPKAPK2, MAPRE1, MAPT, MARCHF4, MARCHF5, MARCHF7, MARCKS, MARCKSL1, MARCO, MARCOL, MARS1, MASP1, MASP2, MAST2, MAST3, MAST4, MAT1A, MATR3, MAVS, MB21D2, MBD1, MBD4, MBL2,
MCAM, MCAT, MCC, MCCC1, MCCC2, MCEE, MCFD2, MCM10, MCM7, MCM8, MCMBP, MCOLN1, MCRIP1, MCRIP2, MCRS1, MDC1, MDH2, MDP1, MEA1, MECP2, MECR, MED12, MED13, MED15, MED20

Gene list: LIVER
